Organism: Homo sapiens
Source: Harmonizome
Sets of proteins targeted by drugs by data aggregation

## TREPROSTINIL SODIUM
Genes: PTGIR

## MACITENTAN
A member of the class of sulfamides in which the two amino groups of sulfonamide are substituted by 5-(4-bromophenyl)-6-{2-[(5-bromopyrimidin-2-yl)oxy]ethoxy}pyrimidin-4-yl and propyl groups. An orphan drug used for the treatment of pulmonary arterial hypertension. (Chemical Entities of Biological Interest Ontology, CHEBI_76607)
Genes: EDNRB, EDNRA, CYP2C8, CYP2C9

## EPRATUZUMAB-CYS-TESIRINE
Genes: CD22

## ALLOPURINOL SODIUM
Genes: XDH

## MS40
Genes: WDR5, CRBN

## VANCOMYCIN
A complex glycopeptide from Streptomyces orientalis. It inhibits a specific step in the synthesis of the peptidoglycan layer in the Gram-positive bacteria Staphylococcus aureus and Clostridium difficile. (Chemical Entities of Biological Interest Ontology, CHEBI_28001)
Genes: HLA-A

## POLYGLUTAMATE CAMPTOTHECIN
Genes: TOP1

## SIRTRATUMAB VEDOTIN
Genes: SLITRK6

## TIPIRACIL / TRIFLURIDINE
Genes: KRAS, ERBB2

## TRASTUZUMAB DERUXTECAN
Genes: TOP1, ERBB2

## LABETUZUMAB
Genes: CEACAM5

## COMPOUND 22 [PMID: 19899765]
Genes: ECE1

## KB002
Genes: CSF2

## ANTI-CEA/ANTI-HSG BISPECIFIC MONOCLONAL ANTIBODY TF2
Genes: CEACAM5

## COMPOUND 3 [PMID: 21105727]
Genes: GRM3, GRM2

## COMPOUND 2 [PMID: 21105727]
Genes: GRM3, GRM2

## MOTILIN-(1-19) (HUMAN)
Genes: MLNR

## INSULIN [INJECTION], BIPHASIC
Genes: INSR

## COMPOUND 18C [PMID: 25901531]
Genes: HSP90B1

## ETC-1922159
Genes: PORCN

## FASIGLIFAM HEMIHYDRATE
Genes: FFAR1

## (R)-5-DIPHOSPHOMEVALONATE
Genes: PMVK

## BORDETELLA PERTUSSIS PERTACTIN AUTOTRANSPORTER
Genes: CIAO3

## VICRIVIROC
Genes: CCR5

## FXIA INHIBITOR 3F
Genes: F11

## DG051
Genes: LTA4H

## GSK-1004723
Genes: HRH3, HRH1

## PEGINESATIDE ACETATE
Genes: EPOR

## SORBITOL
Genes: F8, GFAP, SLC2A4

## SCH-79797
Genes: F2R


Collection: DGIdb Drug Targets 2026
